# Infectious myocarditis

Organism: Homo sapiens
Source: Enrichr library Rare Diseases AutoRIF Gene Lists
Set type: genes associated with a disease
Resource: https://amp.pharm.mssm.edu/geneshot/

Genes (148):
- ACE (angiotensin I converting enzyme)
- AFP (alpha fetoprotein)
- AHR (aryl hydrocarbon receptor)
- AKT1 (AKT serine/threonine kinase 1)
- ATF2 (activating transcription factor 2)
- ATR (ATR checkpoint kinase)
- BAD (BCL2 associated agonist of cell death)
- BAG3 (BAG cochaperone 3)
- BAG5 (BAG cochaperone 5)
- BAX (BCL2 associated X, apoptosis regulator)
- BCKDK (branched chain keto acid dehydrogenase kinase)
- BCL2 (BCL2 apoptosis regulator)
- BCL2L1 (BCL2 like 1)
- BCR (BCR activator of RhoGEF and GTPase)
- BID (BH3 interacting domain death agonist)
- BOLL (boule RNA binding protein)
- C3 (complement C3)
- C9 (complement C9)
- CAD (carbamoyl-phosphate synthetase 2, aspartate transcarbamylase, and dihydroorotase)
- CASP1 (caspase 1)
- CASP3 (caspase 3)
- CASP8 (caspase 8)
- CAST (calpastatin)
- CCL2 (C-C motif chemokine ligand 2)
- CCL5 (C-C motif chemokine ligand 5)
- CCS (copper chaperone for superoxide dismutase)
- CD14 (CD14 molecule)
- CD19 (CD19 molecule)
- CD200 (CD200 molecule)
- CD4 (CD4 molecule)
- CD55 (CD55 molecule (Cromer blood group))
- CD68 (CD68 molecule)
- CD69 (CD69 molecule)
- CD79A (CD79a molecule)
- CEL (carboxyl ester lipase)
- CFP (complement factor properdin)
- CHIA (chitinase acidic)
- CIC (capicua transcriptional repressor)
- CLMP (CXADR like cell adhesion molecule)
- COIL (coilin)
- CPE (carboxypeptidase E)
- CRP (C-reactive protein)
- CSF2 (colony stimulating factor 2)
- CSK (C-terminal Src kinase)
- CXCL1 (C-X-C motif chemokine ligand 1)
- CXCL10 (C-X-C motif chemokine ligand 10)
- CXCL11 (C-X-C motif chemokine ligand 11)
- CXCL2 (C-X-C motif chemokine ligand 2)
- CXCR2 (C-X-C motif chemokine receptor 2)
- CXCR3 (C-X-C motif chemokine receptor 3)
- DCN (decorin)
- DDIT3 (DNA damage inducible transcript 3)
- DSP (desmoplakin)
- EBP (EBP cholestenol delta-isomerase)
- EFS (embryonal Fyn-associated substrate)
- EGFR (epidermal growth factor receptor)
- EIF4G1 (eukaryotic translation initiation factor 4 gamma 1)
- EMB (embigin)
- EMD (emerin)
- FADD (Fas associated via death domain)
- FAS (Fas cell surface death receptor)
- FOS (Fos proto-oncogene, AP-1 transcription factor subunit)
- FOXP3 (forkhead box P3)
- FUT7 (fucosyltransferase 7)
- GAN (gigaxonin)
- GCA (grancalcin)
- GHSR (growth hormone secretagogue receptor)
- GLS (glutaminase)
- GPT (glutamic--pyruvic transaminase)
- GRP (gastrin releasing peptide)
- HLA-B (major histocompatibility complex, class I, B)
- HLA-DRA (major histocompatibility complex, class II, DR alpha)
- HMGB1 (high mobility group box 1)
- HMOX1 (heme oxygenase 1)
- HP (haptoglobin)
- ICAM1 (intercellular adhesion molecule 1)
- IFIH1 (interferon induced with helicase C domain 1)
- IL10 (interleukin 10)
- IL11 (interleukin 11)
- IL17C (interleukin 17C)
- IL18 (interleukin 18)
- IL1A (interleukin 1 alpha)
- IL1B (interleukin 1 beta)
- IL1R1 (interleukin 1 receptor type 1)
- IL1RN (interleukin 1 receptor antagonist)
- IL23A (interleukin 23 subunit alpha)
- IL27 (interleukin 27)
- IL33 (interleukin 33)
- IL33R (interleukin 33 receptor)
- IL4 (interleukin 4)
- ISG15 (ISG15 ubiquitin like modifier)
- KY (kyphoscoliosis peptidase)
- LOX (lysyl oxidase)
- MAL (mal, T cell differentiation protein (MAL blood group))
- MALL (mal, T cell differentiation protein like)
- MARCO (macrophage receptor with collagenous structure)
- MARS1 (methionyl-tRNA synthetase 1)
- MASP2 (MBL associated serine protease 2)
- MAVS (mitochondrial antiviral signaling protein)
- MICA (MHC class I polypeptide-related sequence A)
- MIP (major intrinsic protein of lens fiber)
- MMP2 (matrix metallopeptidase 2)
- MMP9 (matrix metallopeptidase 9)
- MOK (MOK protein kinase)
- MVD (mevalonate diphosphate decarboxylase)
- MYC (MYC proto-oncogene, bHLH transcription factor)
- NCAM1 (neural cell adhesion molecule 1)
- NFAT5 (nuclear factor of activated T cells 5)
- NLRP3 (NLR family pyrin domain containing 3)
- NOD2 (nucleotide binding oligomerization domain containing 2)
- NOS2 (nitric oxide synthase 2)
- NTS (neurotensin)
- OMP (olfactory marker protein)
- PAH (phenylalanine hydroxylase)
- PAM (peptidylglycine alpha-amidating monooxygenase)
- PDCD1 (programmed cell death 1)
- PIP (prolactin induced protein)
- PKP2 (plakophilin 2)
- PLA2G6 (phospholipase A2 group VI)
- POLL (DNA polymerase lambda)
- POMC (proopiomelanocortin)
- PRNT (prion locus lncRNA, testis expressed)
- PTGS2 (prostaglandin-endoperoxide synthase 2)
- PTS (6-pyruvoyltetrahydropterin synthase)
- PTX3 (pentraxin 3)
- PVR (PVR cell adhesion molecule)
- RAN (RAN, member RAS oncogene family)
- RYR1 (ryanodine receptor 1)
- RYR2 (ryanodine receptor 2)
- SCN5A (sodium voltage-gated channel alpha subunit 5)
- SELL (selectin L)
- SOCS1 (suppressor of cytokine signaling 1)
- SOCS2 (suppressor of cytokine signaling 2)
- SOCS3 (suppressor of cytokine signaling 3)
- SRI (sorcin)
- STAT1 (signal transducer and activator of transcription 1)
- TBX21 (T-box transcription factor 21)
- TDP2 (tyrosyl-DNA phosphodiesterase 2)
- TLR2 (toll like receptor 2)
- TLR3 (toll like receptor 3)
- TLR4 (toll like receptor 4)
- TNF (tumor necrosis factor)
- TNNI3 (troponin I3, cardiac type)
- TPM3 (tropomyosin 3)
- TRAF6 (TNF receptor associated factor 6)
- TTPA (alpha tocopherol transfer protein)
- UBC (ubiquitin C)
- ULBP1 (UL16 binding protein 1)
